microRNA: rno-miR-137-5p
Species: Rattus norvegicus
Database: miRDB v6.0
Method: targets predicted by MirTarget, scored from 50 to 100; a score above 80 is most likely real

Predicted targets, score 80 to 90 (2):
- Hdac3 (histone deacetylase 3)
- Palmd (palmdelphin)
